Organism: Homo sapiens
Source: Harmonizome dataset Pathway Commons Protein-Protein Interactions
Set type: interacting protein
Association: protein-protein associations from low-throughput or high-throughput protein-protein interaction data
Measurement: association by data aggregation

Genes (3):
PEX5, HNF4A, HNF1A

Gene set: HAO1
hydroxyacid oxidase (glycolate oxidase) 1. This gene is one of three related genes that have 2-hydroxyacid oxidase activity yet differ in encoded protein amino acid sequence, tissue expression and substrate preference. Subcellular location of the encoded protein is the peroxisome. Specifically, this gene is expressed primarily in liver and pancreas and the encoded protein is most active on glycolate, a two-carbon substrate. The protein is also active on 2-hydroxy fatty acids. The transcript detected at high levels in pancreas may represent an alternatively spliced form or the use of a multiple near-consensus upstream polyadenylation site. [provided by RefSeq, Jul 2008] (NCBI Entrez Gene Database, 54363)
Link: http://www.ncbi.nlm.nih.gov/gene/54363
